GO term: fibroblast growth factor receptor signaling pathway
Species: Xenopus laevis
Database: Gene Ontology annotations
Description: The series of molecular signals generated as a consequence of a fibroblast growth factor receptor binding to one of its physiological ligands.
Identifier: GO:0008543
Synonyms: FGF receptor signaling pathway; FGF receptor signalling pathway; FGFR signaling pathway; fibroblast growth factor receptor signalling pathway
Parent terms: is a cell surface receptor protein tyrosine kinase signaling pathway; part of cellular response to fibroblast growth factor stimulus
Aspect: biological process
Evidence codes: IDA direct assay; IEA electronic annotation; IGI genetic interaction; IMP mutant phenotype; ISA sequence alignment; ISS sequence or structural similarity

Genes annotated directly (9):
- ag1.S (anterior gradient 1 S homeolog): acts upstream of or within, IMP PMID:9533957
- fgf2.L (fibroblast growth factor 2 L homeolog): acts upstream of or within, IDA (part of neural plate anterior/posterior regionalization; part of cell differentiation in hindbrain; part of mesoderm development; part of nervous system development) PMID:8582276
- fgf8.L (fibroblast growth factor 8 L homeolog): acts upstream of or within, IMP (part of neural crest cell fate commitment; positively regulates positive regulation of canonical Wnt signaling pathway) PMID:18997112
- fgf9.S (fibroblast growth factor 9 S homeolog): acts upstream of or within, ISA PMID:16219985
- pax3.L (paired box 3 L homeolog): acts upstream of or within, IGI with fgf8.L PMID:15691759; IEA
- pax3.S (paired box 3 S homeolog): acts upstream of or within, IGI with fgf8.L PMID:15691759; IEA
- pnhd.L (pinhead L homeolog): acts upstream of or within positive effect, IDA PMID:32859582
- pqbp1.L (polyglutamine binding protein 1 L homeolog): acts upstream of or within positive effect, IDA PMID:25209246; IMP PMID:25209246
- ralb.L (v-ral simian leukemia viral oncogene homolog B L homeolog): acts upstream of or within, IDA PMID:14576358

Genes annotated directly: acts upstream of or within, IEA (10):
fgf3.L, fgfr1.L, fgfr2.L, fgfr2.S, fgfr3.L, fgfr3.S, fgfr4.L, fgfr4.S, pax7.L, pax7.S

Genes annotated directly: acts upstream of or within, ISS (5):
- ralb.S (v-ral simian leukemia viral oncogene homolog B S homeolog)
- shcbp1.S (SHC SH2-domain binding protein 1 S homeolog)
- flrt3.S (fibronectin leucine rich transmembrane protein 3 S homeolog)
- shcbp1.L (SHC SH2-domain binding protein 1 L homeolog)
- fgf1.L (fibroblast growth factor 1 L homeolog)
